Organism: Xenopus tropicalis
Source: Gene Ontology annotations
Aspect: biological process
Evidence codes: IBA biological aspect of ancestor; IMP mutant phenotype; ISS sequence or structural similarity

Genes annotated directly (5):
- flrt3 (fibronectin leucine rich transmembrane protein 3): acts upstream of or within, ISS
- nrn1l (neuritin 1 like): involved in, IBA
- nrn1 (neuritin 1): involved in, IBA
- slc39a12 (solute carrier family 39 (zinc transporter), member 12): acts upstream of or within, IMP PMID:23716681
- impact (impact RWD domain protein): acts upstream of or within, ISS

Further genes annotated to more specific terms (9):
llph, ssna1, tmem108, ulk1, stk35, myo10.2, ulk2, dclk1, sema5b

GO term: neuron projection extension
Long distance growth of a single neuron projection involved in cellular development. A neuron projection is a prolongation or process extending from a nerve cell, e.g. an axon or dendrite.
Identifier: GO:1990138
Synonyms: neuron process extension; neuron protrusion extension; neuronal cell projection extension
Parent terms: is a developmental cell growth; is a developmental growth involved in morphogenesis; part of neuron projection morphogenesis
Child terms with annotated genes: axon extension (7); dendrite extension (2)
